ZNF285 (zinc finger protein 285)
Homo sapiens, ChEA3 tissue library, lymphatic

Content: genes co-expressed with the factor in samples of this tissue

Co-expressed genes (300):
ZNF568, ZNF880, ZNF100, ZNF492, AFF3, ZNF726, ZNF253, ZNF660, SP100, PIBF1, ZNF66, PPIP5K2, ZNF737, ZNF879, ZNF268, DNAJC16, ZNF233, SRFBP1, ESCO1, RPSAP36, CPSF2, ZNF790, KRR1, ZKSCAN3, NEMF,
TRIM34, ATF7IP, ZNF836, APPL1, GPALPP1, ZNF85, CATSPER2P1, ZNF677, NCOA3, GS1-124K5.2, SRBD1, ZNF418, CENPC, BCLAF1, ZNF573, ZNF585B, ZNF578, CTD-2561J22.2, SHOC2, ZNF33B, ZNF582, BPTF, ZNF678, ZNF260, RP11-849F2.7,
SANBR, ZNF527, MIS18BP1, ZNF708, ARID4B, ZNF826P, ARL14EP, ZNF432, CEP135, ATAD2B, TBCK, TCEANC2, ZNF33A, LDAH, ZNF121, ZNF542P, METTL14, ATRX, RP11-454F8.2, ZNF132, TRIM5, ZNF271P, MED17, ZNF407, ZNF566,
ARSK, SBNO1, THAP5, SENP2, ZNF501, UBIAD1, NSUN4, ZNF585A, SP110, UTP23, PCDHGA8, C5orf63, CSNK1G3, LRRFIP1, CYP20A1, SCAF11, C9orf85, ICE2, HTN3, RPL21P65, RP11-99A14.1, RP11-362F19.2, TP53BP1, RABEP1, KDM4C,
KRABD5, ZNF234, PPP5D1P, ZNF480, ANKRD12, ATP2B1, UBXN2A, ZNF502, ZNF114, RAB3IP, GAB1, OR4F13P, CMTR2, ZNF134, MAML2, PCDHA9, CCDC141, AL356053.1, ZNF619, AL365181.1, STRBP, PARP11, TTF1, ZNF626, ZNF644,
PRORP, ZNF606, ZNF674, IARS2P1, SHPRH, SLX4IP, MAP3K1, MED1, ZNF430, VIRMA, ZNF226, CNTRL, RP11-526D8.11, RP11-449H3.3, HNRNPA1P31, GIN1, QRSL1, RBM41, ZNF852, ZNF90P1, SLC3A1, SAMD9, ZNF257, ST7L, STAG1,
ZNF616, ZNF793, JMJD1C, TMEM68, CRLF3, CTD-2179L22.1, DYNC1LI1, C17orf75, CEP290, ZNF597, TRAF5, CYSLTR1, RESF1, FIP1L1, PDHB, ETAA1, ZNF493, CCR6, LDHAL6CP, RBL1, DDX52, KLC3, ECD, CNOT7, TTC17,
NPAT, ZNF610, ZNF441, DMXL1, DCLRE1C, SLC39A10, MTCO2P19, ERGIC2, SCO1, TUT4, CTD-2245F17.3, ZNF320, SECISBP2L, RAD51B, AQR, CWC27, TSSC2, NSD1, QTRT2, ZNF81, ZNF350, GPR18, CFAP97D1, CSTF3, UBR1,
ZBTB24, SDAD1, ABI1, ORC4, UEVLD, EEF1A1P3, AC008850.3, AGPAT5, TRIP11, ACTR3C, RPL7AP60, FYTTD1, TAS2R46, ZNF782, DDX6, SPRTN, CACNG8, ZNF559-ZNF177, MEIOC, ADARB2, C1GALT1, PHF3, RP5-1198O20.5, AC010240.2, NPM1P37,
BOD1L1, GCNT7, PHACTR1, ICA1L, ZNF221, ZSCAN12, CCDC90B, C11orf65, ZMYM5, PDE12, GPATCH2, ASCC1, PHAX, XIAP, INIP, AC010086.1, RP11-16E23.4, EEF1A1P32, SPINK2, ZNHIT6, IFT88, DNAAF2, ZNF827, ASB7, WFDC11,
HSP90B2P, ZNF141, ZNF484, ZNF136, RAB3GAP1, THUMPD1, VN1R108P, GTF2H1, CRNKL1, MFSD1P1, SINHCAF, LYRM2, ESF1, PPIL6, ZNF776, ZNF175, ZNF138, ARHGAP15, C4orf36, ZNF16, ZFP3, VEZT, TRANK1, TASL, CTD-3236F5.1,
KIN, ZNF396, AC008565.1, ZNF227, CEP83, XKR9, SLC24A2, RB1, USP47, TTC27, ZNF613, ZNG1C, LYRM7, TMEM192, GPR82, ZNF669, GGNBP2, GUF1, PMS2P9, GMEB1, GPR52, CHD9, ZSCAN16, USP8, C9orf153
